Organism: Homo sapiens
Source: PanglaoDB
Organ: GI tract
Germ layer: Endoderm

Canonical markers (7):
- AKR1B10 (aldo-keto reductase family 1 member B10)
- CLDN18 (claudin 18)
- IL33 (interleukin 33)
- KRT20 (keratin 20)
- LGALS4 (galectin 4)
- MUC5AC (mucin 5AC, oligomeric mucus/gel-forming)
- TFF1 (trefoil factor 1)

Other markers (14):
- SULT1C2 (sulfotransferase family 1C member 2)
- FOXQ1 (forkhead box Q1)
- ANXA10 (annexin A10)
- MUC1 (mucin 1, cell surface associated)
- PTGR1 (prostaglandin reductase 1)
- PLA2G1B (phospholipase A2 group IB)
- GKN1 (gastrokine 1)
- PGC (progastricsin)
- TFF2 (trefoil factor 2)
- GKN2 (gastrokine 2)
- PSCA (prostate stem cell antigen)
- CLPS (colipase)
- LGALS2 (galectin 2)
- GSTA1 (glutathione S-transferase alpha 1)

Cell type: Foveolar cells
